# intrahepatic bile duct development

Organism: Danio rerio
Source: ZFIN single-gene phenotypes, by affected structure or process
Aspect: biological process

The progression of the intrahepatic bile ducts over time, from their formation to the mature structure. Intrahepatic bile ducts (bile ducts within the liver) collect bile from bile canaliculi in the liver, and connect to the extrahepatic bile ducts (bile ducts outside the liver).

Genes whose perturbation gives this phenotype (17):
- ankrd6b (ankyrin repeat domain 6b): (disrupted) WT + MO3-ankrd6b ZDB-PUB-110119-7
- atp6v1aa (ATPase H+ transporting V1 subunit Aa): (disrupted) WT + MO3-atp6v1aa ZDB-PUB-120404-16; (disrupted) WT + MO2-atp6v1aa ZDB-PUB-120404-16
- mpi (mannose phosphate isomerase): (process quality) mss4Tg; um14Tg + MO1-mpi ZDB-PUB-190425-15
- dnmt1 (DNA methyltransferase 1): (arrested) TL + MO5-dnmt1 + MO6-dnmt1 ZDB-PUB-110221-11; (disrupted) TL + MO5-dnmt1 + MO6-dnmt1 ZDB-PUB-160325-3
- rargb (retinoic acid receptor, gamma b): (disrupted) um14Tg + MO1-rargb ZDB-PUB-120928-22
- ahcy (adenosylhomocysteinase): (arrested) ahcy<p14nb> ZDB-PUB-110221-11
- prickle1a (prickle homolog 1a): (disrupted) WT + MO4-prickle1a ZDB-PUB-110119-7
- atp6v0d1 (ATPase H+ transporting V0 subunit d1): (disrupted) atp6v0d1<hi2188bTg/hi2188bTg> ZDB-PUB-120404-16
- sox9b (SRY-box transcription factor 9b): (disrupted) sox9b<fh313/fh313>; um14Tg ZDB-PUB-120702-40; (decreased process quality) sox9b<fh313/fh313> ZDB-PUB-120430-10
- cay: (disrupted) cay<p252/p252> (AB/TU) ZDB-PUB-120404-16
- arf6a (ARF GTPase 6a): (disrupted) gz15Tg; um14Tg + MO2-arf6a ZDB-PUB-150918-5
- atp6ap1b (ATPase H+ transporting accessory protein 1b): (disrupted) atp6ap1b<hi112Tg/hi112Tg> ZDB-PUB-120404-16
- atp6ap2 (ATPase H+ transporting accessory protein 2): (disrupted) atp6ap2<p250/p250> (AB/TU) ZDB-PUB-120404-16
- vangl2 (VANGL planar cell polarity protein 2): (disrupted) WT + MO2-vangl2 ZDB-PUB-110119-7
- arf6b (ARF GTPase 6b): (disrupted) gz15Tg; um14Tg + MO2-arf6b ZDB-PUB-150918-5
- rou: (disrupted) rou<p251/p251> (AB/TU) ZDB-PUB-120404-16
- zeb2b (zinc finger E-box binding homeobox 2b): (disrupted) WT + MO3-zeb2b ZDB-PUB-110316-9; (disrupted) WT + MO4-zeb2b ZDB-PUB-110316-9

Identifier: GO:0035622
Synonyms: IHBD development; intrahepatic biliary duct development
Parent terms: is a common bile duct development; part of liver development
